hyaluronan metabolic process
Sus scrofa, Gene Ontology annotations

The chemical reactions and pathways involving hyaluronan, the naturally occurring anionic form of hyaluronic acid. Hyaluronan is a type of non-sulfated glycosaminoglycan composed of the repeating disaccharide unit beta(1,4)-D-glucuronic acid-beta(1,3)-N-acetyl-D-glucosamine.

Identifier: GO:0030212
Synonyms: hyaluronan metabolism
Parent terms: is a glycosaminoglycan metabolic process
Child terms with annotated genes: hyaluronan biosynthetic process (4); hyaluronan catabolic process (13)
Aspect: biological process
Evidence codes: IEA electronic annotation; ISS sequence or structural similarity

Genes annotated directly (1):
- HYAL1 (hyaluronidase 1): involved in, IEA; ISS

Genes annotated directly: involved in, IEA (7):
- CEMIP (cell migration inducing hyaluronidase 1)
- ITIH1 (inter-alpha-trypsin inhibitor heavy chain 1)
- ITIH2 (inter-alpha-trypsin inhibitor heavy chain 2)
- ITIH3 (inter-alpha-trypsin inhibitor heavy chain 3)
- ITIH4 (inter-alpha-trypsin inhibitor heavy chain 4)
- ITIH5 (inter-alpha-trypsin inhibitor heavy chain 5)
- TNFAIP6 (TNF alpha induced protein 6)

Further genes annotated to more specific terms (15):
SLC9A1 GUSB HYAL2 HAS2 TGFB1 CEMIP2 ABCC5 LYVE1 HMMR HYAL3 HYAL4 HEXA HAS1 CD44 HAS3
